GeneRIF Biological Term Annotations
Organism: Homo sapiens
Source: Harmonizome
Statements describing functions of genes distilled from biomedical publications

PLK1, PRKDC (ser3205)
FASLG, TNFSF10 (htrail)
FADS1, FADS2 (delta6d)
CLDN4, GJA1, MIR22 (chemosensitive)
GLTP, HSPE1 (edman)
APP, EMD, HSP90AA1, HSPA4, LMNA, MAPT (ibm)
AGTR1, BDKRB2 (bkb2)
APP, ENPP1, KMT2A, MAPT, NOTCH3 (recapitulating)
GLRA1, GLRA3 (tm34)
AKT2, ASAH1 (viabilityproliferation)
EGR1, EPO, MX1, SLC4A1, SYK (nabs)
CCL2, F3 (influxdependent)
APP, BACE1, CUTA, PPIL2, RTN3 (bace1interacting)
BCL10, IKBKG, TRAF2 (lysine63linked)
NOTCH1, SHH (brec)
ERCC8, TCEA1 (tcner; The nucleotide-excision repair process that carries out preferential repair of DNA lesions on the actively transcribed strand of the DNA duplex. In addition, the transcription-coupled nucleotide-excision repair pathway is required for the recognition and repair of a small subset of lesions that are not recognized by the global genome nucleotide excision repair pathway. (Gene Ontology, GO_0006283))
CREBBP, HIF1A (proemt)
DLAT, REXO1L1P (autoepitope)
COMT, GNB3, GNB4, MAOA (gbeta3)
APOL1, HPR (trypanolysis)
CDK1, CEP152 (ab18)
APBB1, APP, MIR195, MIR497, PRKCG (integrally)
CYP2C19, CYP2D6, CYP3A4 (methaqualone)
CGA, CGB3 (hcgalpha)
FLT4, VEGFC (arg737)
EGR2, HFE (aacid)
DMD, UTRN (nabd)
CRYAB, DDIT4, TSC1, TSC2 (tsc12)
AURKA, AURKB, EZH2, FOXO1 (aurkab)
ABCB9, LAMP1, LAMP2 (tapl)
